Ritscher-Schinzel syndrome 1
Homo sapiens, GenCC gene-disease validity submissions

Identifier: MONDO:0009073

Genes (1):
- WASHC5 (WASH complex subunit 5): limited (autosomal recessive, ClinGen) PMID:24065355 PMID:30896870; strong (autosomal recessive, Genomics England PanelApp); strong (autosomal recessive, Labcorp Genetics (formerly Invitae)) PMID:220210 PMID:20833645; strong (autosomal recessive, G2P) PMID:24065355 PMID:36130690; 1 more
